microRNA set: negative regulation of hepatocyte growth factor receptor signaling pathway (GO:1902203)
Species: Homo sapiens
Database: miEAA, GO Annotations indirect mature

microRNAs (2):
hsa-miR-26b-5p hsa-miR-335-5p
